Organism: Homo sapiens
Source: Enrichr library Rare Diseases AutoRIF ARCHS4 Predictions
Set type: genes associated with a disease
Resource: https://amp.pharm.mssm.edu/geneshot/

Genes (200):
A1CF, ABCB11, ABCB4, ABCG8, ACOT12, ACOX2, ACSM2B, ACSM5, ADH1A, ADH6, AFM, AGT, AGXT, AGXT2, AKR1C4, AKT1S1, ALB, ALDH4A1, AMBP, ANG, ANGPTL3, AOX1, AP3D1, APOA5, APOC1,
APOC2, APOC3, APOC4-APOC2, APOH, ARG1, ASGR1, ASGR2, ATRN, BAAT, BAG6, BHMT2, BOK, C3, C3P1, C4A, C4B, C4BPA, C5, C6, C8A, C8B, C9, CARM1, CDC42BPB, CERS2,
CFB, CFHR2, CFHR3, CFHR4, CFHR5, CHERP, CLPTM1, CLUH, COL18A1, CPB2, CYP2A6, CYP2C8, CYP2C9, CYP2D6, CYP2E1, CYP4A11, CYP4A22, CYP8B1, DAG1, DPYS, EIF4G1, EPHX1, ERF, F11, F12,
F13B, F2, F7, F9, FGA, FGB, FGFR4, FGG, FGL1, FTCD, G6PC1, GANAB, GCN1, GJB1, GLYCTK, GNMT, GYS2, HAO1, HAO2, HDLBP, HGD, HGFAC, HNF4A, HP, HPD,
HPN, HPR, HPX, HRG, HSD17B6, INHBC, INTS1, ISOC2, ITIH1, ITIH2, ITIH3, ITIH4, KHSRP, KNG1, LDHD, LRP5, LRRC59, LSS, MAT1A, MBL2, MGAT4B, MLXIPL, MMP15, MOGS, MST1,
MST1P2, MTND4P20, NACC1, NDST1, NECTIN2, NFE2L1, NOMO1, NOP9, NR1I2, NUCB1, ORM1, ORM2, OTC, P4HB, PAH, PC, PCK2, PCYT2, PLG, PON1, POR, PROC, PRODH2, PRRC2A, PTBP1,
REEP6, RP4-608O15.3, RP5-966M1.6, RRBP1, SAA4, SCAF1, SEC16B, SEC61A1, SEMA4G, SENP3, SEPHS2, SERPINA1, SERPINA4, SERPINA5, SERPINC1, SERPIND1, SERPINF2, SHB, SHMT1, SLC12A4, SLC22A1, SLC22A7, SLC25A10, SLC25A47, SLC2A2,
SLC38A3, SLC39A14, SLC39A7, SLC4A2, SLCO1B1, SMG5, SURF4, TAOK2, TAT, TDO2, TJP2, TMEM63B, TMPRSS6, TRIM28, U2AF2, UGT1A4, UGT2B10, UGT2B4, UGT2B7, UPF1, UROC1, VARS1, VAV2, VTN, ZDHHC5

Set: Transposition of the great arteries
